Organism: Aspergillus nidulans FGSC A4
Source: Gene Ontology annotations
Aspect: molecular function
Evidence codes: IBA biological aspect of ancestor

Genes annotated directly (2):
- ANIA_01400 (PPP1R11/YPI1 family protein): enables, IBA
- ANIA_02425: enables, IBA

GO term: protein phosphatase 1 binding
Binding to a protein phosphatase 1.
Identifier: GO:0008157
Parent terms: is a protein phosphatase binding
